Organism: Homo sapiens
Source: ChIP-Atlas target genes
Method: ChIP-seq peaks within 1 kb of the transcription start site, averaged over public experiments; at most 1,000 genes are listed

Genes ranked by mean peak score (1000):
MTRNR2L2, MTRNR2L8, OASL, QRICH1, ITPRIP, PGK1, SLC3A2, NME1-NME2, NME1, RPS7, CA11, GAS1, RBBP5, IPO4, MTRNR2L9, RGPD2, RGPD1, ERF, NUF2, NSA2, GFM2, SEC22B, PRRG2, NOSIP, NR1H2,
ZBTB7B, ALG10B, GALK2, COPS2, MITD1, INO80B, FRA10AC1, UBE2L3, DMAP1, COX16, HNRNPA1L2, ATP2B4, MRPS18C, HELQ, USP30, ZNF408, ARHGAP1, SMG8, TUT1, NUTM1, NOP10, TOR1AIP1, NUP107, GLIS2, WDR74,
NPAS4, SARS2, MRPS12, COPS4, INTS5, SSBP1, TRIP4, ALG10, PTCH1, NDUFS3, KBTBD4, GTF2H4, TACO1, DCP1A, PPIP5K2, GIN1, INTS12, GSTCD, MRPL1, EIF3F, MRPS31, PIGL, OPA1, DNAJC2, NUP54,
SF3A3, TMEM242, WDR36, KLHL20, TATDN3, NSL1, TMEM101, ZNF165, APOLD1, MED23, CDKN1B, AP3S2, USPL1, HMGB1, TMEM41A, SF3B6, FAM228B, YJU2, MRPL48, CSTPP1, POLDIP3, ZNF570, ZNF569, AARS2, BMS1,
MNAT1, C18orf21, TOP3B, SUPT7L, SLC4A1AP, GLO1, SPAG8, AAR2, TBC1D19, ZBTB4, ZBTB22, POLR2A, LSG1, GNB2, YIPF2, TIMM29, NDUFB3, HYCC2, PUS10, PEX13, KRR1, PIH1D2, NKAPD1, CCNC, C12orf57,
KANSL3, BAG6, NDUFAF1, MTBP, MRPL13, CNNM4, BRF2, TYW1, SBDS, COMMD2, FOXJ2, CDK5RAP1, MTRNR2L6, WDR24, RBM28, MRPL16, ITGB3BP, EFCAB7, PEX3, ADAT2, VPS13B, SLC33A1, TSPOAP1, SLC39A3, MPHOSPH10,
MCEE, PROSER1, NHLRC3, SRP54, NOL12, DNAJC25-GNG10, DNAJC25, ZBTB45, RPL29, CSTF2T, SELENOH, ISY1-RAB43, ISY1, DHX33, SNAP47, PNO1, JMJD4, BRAF, UTP3, C17orf75, ALKBH3, POLR3E, MTOR, AQR, NUP205,
DPP9, IFT56, RGS1, BBS1, VPS25, LUC7L2, FMC1-LUC7L2, FMC1, CCAR2, RFX7, ZNF644, DNAJC24, DCDC1, MRPL21, IGHMBP2, STX16, C19orf48P, TSFM, SMG7, TSNAX, MRPS18B, DDX18, NOL8, CENPP, GFM1,
UFSP2, OSGEP, APEX1, WDPCP, SUGCT, MPLKIP, MDH1, KDM1A, EIF1AD, BANF1, AHCY, SLC35B1, TSLIG3B, TAF7, RRP15, ARMC1, PAFAH2, H4C3, TNPO3, TEFM, POLR3B, POLG, CHCHD2, BANP, GTF3C3,
DSTYK, BTRC, SNRPB2, MTRF1, LRRIQ3, GIMAP5, FPGT-TNNI3K, FPGT, CPED1, GOSR2, BCAR3, MRPL44, ZSCAN9, MAP3K7, GTF2B, H4C12, ALOXE3, VTA1, NMBR, CFAP418, PLEKHM3, LY9, KNL1, SREK1IP1, PRND,
PAXBP1, NCOA7, MTMR9, CWC27, SUPV3L1, H4C11, ZBTB37, SIRT4, GOLGA3, EID2B, TMEM167B, TMEM128, LTA4H, MRPL40, MRPL3, LMBR1, HIRA, BNIP1, TSSC4, SAR1B, CDIPT, ANAPC5, ZNF268, SACM1L, ZNF25,
ATP5MG, TIMM9, RTTN, RPL41, KIAA0586, HINT3, BTG1, EIF3E, CCDC59, DCT, ZNF770, SULT2B1, GBA1, TAF11, SEC13, PSD, GORAB, RSRC1, PPIL3, NIF3L1, DRC2, ZNF461, WDR83OS, WDR83, SLC35A3,
PSMF1, SLC14A2, LSM5, ENDOG, VPS52, STAT3, RPS18, COXFA4, ILF2, UQCC6, B4GALT4, H3C3, GTF2H2C_2, GTF2H2C, TRUB2, SRGN, PRMT5, MTRNR2L1, CRB1, COQ4, PSMD3, LRIG2, H3C1, DRG2, RTEL1,
MRPS23, MAN2C1, ZNF791, ZNF490, TXNDC17, STOML2, KIAA0753, HEXIM1, CRIP3, THEM4, RPL17-C18orf32, RPL17, RAB18, STK35, GATAD1, CPPED1, SELL, MTFR2, DYRK4, TAF6, STX18, RFXANK, R3HCC1, POLR1F, PDCD6,
KDM5A, H4C15, H4C14, CNPY4, CCDC77, BORCS8, RPL38, PSMD9, NFKB1, NDUFS7, METTL26, INO80C, HPD, ZDHHC6, VTI1A, RPS27, RPL34, NR6A1, NAT10, BDP1, SLC2A4, CYBC1, WDR11, SENP1, SDHD,
RPS20, PFKM, KXD1, EFTUD2, COX7A2L, DNAAF19, UQCR11, DHX16, CSMD3, COPS7B, ZNHIT3, CSNK2A1, TTC4, MTA3, SLC60A2, AP1G1, ZNF221, OSGEPL1, MDP1, INTS6, TLR1, PUM3, JMJD1C, HLA-DRB5, EXD2,
DNAH7, ANKRD36, UBE3B, SMG5, NOP16, HIGD2A, NUDT15, BLOC1S5, ZNF579, PHF5A, GH1, CYB5R4, CDK1, C19orf53, ACO2, ZSCAN25, ZBBX, SCP2, POLR3F, PHF12, PES1, FNDC3A, DZANK1, BPNT1, SKIC3,
RPL12, PCDH1, LRSAM1, DNM2, ARSK, PDE12, MLEC, H4C2, GTPBP10, FBXO8, CEP44, RANBP2, ERMN, ZBTB11, TMEM69, SDE2, RUVBL1, HMGN4, GTF2H2, CDKN2C, AP2S1, ZNF785, ZKSCAN3, TRIM34, RBKS,
MRPL39, INTS10, EIF4ENIF1, BABAM2, RPTOR, RAD54L, POC1B-GALNT4, LYRM4, KDM3A, FARS2, CCNI, APTX, TMEM102, SMARCD1, RWDD1, PHB2, HSP90AB1, CCDC97, ZRANB2, ZGPAT, USP1, PSMA1, CEP120, ARFRP1, STAM,
HAGH, FAHD1, ASNSD1, ASDURF, SNRPB, SF1, RPL15, NKIRAS1, MED18, MAGOHB, GPRC5B, DDIT3, ZMPSTE24, VPS72, TTI2, RAB1B, PARP2, NUDT4B, LTN1, IFT46, IFRD2, ERCC6L2, EEF1A1, CHCHD3, ARHGAP11A-SCG5,
ARHGAP11A, TMEM106B, SLC39A13, SCAI, RIOK2, H2AC19, H2AC18, GARS1, EIF2S2, DPAGT1, BCAS2, TTC1, SEC61B, NEK4, MRPS15, MRPL27, MPZL3, EME1, CCDC107, ANKRD36B, ALG2, ZC3HC1, SARNP, PTPN22, ORMDL2,
NR1H3, MED16, DCTN1, DCAF10, ACTR6, ACP2, REPIN1, POLR1H, PHIP, ITFG2, ICE2, GTPBP3, DRG1, RPL37, RNASE4, MRPS22, MRPL19, CDON, AURKAIP1, ATAD5, ANG, NPR1, MTF2, H1-2, IFT38,
ZKSCAN8, AFG2B, SCNM1, QTRT2, LYSMD1, GATM, CCDC191, SNX16, SLC30A6, PPIG, PHAX, ING1, HAX1, B2M, ATG101, ACKR3, WDSUB1, SLC44A1, RINT1, PSIP1, PEX2, FNTB, ATN1, AHCYL1, RSRP1,
RNF187, GADD45B, EMC4, DPY30, CENPE, CCDC144A, CALCRL, ANKRD40, ZNF484, XKR9, TRUB1, TRMO, SUCLG1, SLC25A23, LACTB2, GTF3C5, DYNC2H1, ZFYVE1, USO1, UFC1, SLC25A51, SCAMP1, RPS6, PTK6, NUP35,
IKZF4, DBF4B, ZSCAN30, ZKSCAN4, WDR5B, NRL, LIN54, H4C5, DCLRE1B, DCAF11, COMMD9, C11orf65, ATG5, AP4B1, S1PR2, RPL22, NDUFAF5, NAA16, H2BC8, H2AC8, ESF1, ECHDC1, DBT, ALDH4A1, UCHL3,
RPS26, RABGGTB, PPM1B, NRAS, MAP1LC3B2, COMMD6, CCDC174, ZNF226, RPL24, MGST3, MAPK14, HOXC5, GLIPR1L2, FLRT3, ERV3-1-ZNF117, ERV3-1, CEP85, B4GAT1, ZNF628, TRAPPC3, TMED2, RPL22L1, RBM22, DST, CCDC117,
BOLA1, U2SURP, TMTC3, SLMAP, PSMB4, PAK1IP1, NDUFB6, DHX8, DHX40, CEP290, CDC25C, C6orf52, ZNHIT6, UTP25, SKAP2, NECAP1, ADISSP, TMEM160, TBCK, SLIRP, PPP3CB, PLEKHG2, N4BP2L2, MMUT, IRF9,
CENPQ, API5, ALKBH1, AIMP1, ZNF350, SLC24A1, SBNO1, RBM45, PKN2, INTS14, ING4, DNAJB4, CHMP3, CFAP69, TSLIG2, ANAPC15, AAAS, WDR19, TRMT10A, TMTC2, RNF6, RACGAP1, PCBP2, MTTP, LOC100287896,
LIPT2, HLA-DRB1, H4C4, EIF2D, CEP162, CCDC90B, ATXN2L, ZNF776, YEATS4, SMIM30, RPP30, HIKESHI, HIF1AN, GSTA4, GLCE, EED, CWC25, COASY, ZNF335, TNPO2, TM2D1, SLC7A11, SF3B5, PSMC1, NDUFA12,
IFT140, ZBED8L, CUL2, CRAMP1, COG3, CGGBP1, C3orf38, AMBRA1, ZNF668, ZNF646, ZC3H10, WIPF1, TM7SF3, TIMM13, RFC3, RBM7, HSPH1, FAM135A, ERCC5, ZNG1E, C11orf71, TMCC2, SRFBP1, RAB28, PLEKHG1,
PDCL3, MRPL24, HSD17B14, HACL1, CLPTM1, BTD, TMF1, TMEM126B, TESPA1, SMIM26, PIK3R2, ID2, DLG2, COQ3, BCL2L13, AXDND1, VPS33A, SLC30A5, RPL5, NUP153, DUSP11, DOHH, CNPY2, CDK7, CCL3,
C10orf88, ACBD6, UTP18, TFPT, SESN1, SDHAF2, RIF1, PRPF31, PRPF18, POLR2M, PDXDC1, MBTD1, HOXB5, HLA-DRA, CPSF7, CEP57L1, TPP1, TMEM245, TAF13, SMC3, RPS23, POM121L2, NMNAT1, LZIC, HUS1,
FRG1, FBXO22, FAM227B, DTWD1, DCUN1D5, COIL, CDKAL1, CCDC30, ATP6AP1L, WARS2, TIMM21, PFDN4, NDUFB1, KBTBD6, IDH3B, H1-3, FBXO15, ERGIC2, CPSF2, CCNL1, CCDC146, C1GALT1, AIM2, ZNF106, UTP11,
TFRC, NEK1, HAT1, GORASP2, FBXO9, DPH6, CD2BP2, CACYBP, ATF7IP, VPS41, IFT70B, RIN1, LYRM9, LCP1, GUF1, FKBP8, SIRAL2, CNOT2, CDC7, UQCRQ, UBE2F, TRAF7, NEMF, MTERF1, INTS4,
H2BC21, H2AC20, GDF9, FADD, C1D, ATG4C, ANAPC1, TRA2B, TMED1, TBC1D31, SNRPE, SMC2, SHF, SDR39U1, PCBD2, MRPS14, IMP4, H2BC5, H1-4, CSTF3, VMA22, ABCA3, ZNFX1, VPS50, TMA16,
RPL35A, RNPC3, PSMD1, PRORP, PPP2R3C, PHLPP1, MMACHC, DRC9, HEPACAM2, FAM149B1, ECD, DYNC2LI1, COL19A1, CCDC163, C2CD5, C1QBP, ZNF684, TM9SF4, AFG2A, SELENOI, RPL26L1, RBM17, PIGF, NUDT6, NDUFB5,
MRPL47, GIMAP6, DUS3L, CRIPT, CEACAM1, ADGRF3, YARS2, THAP6, RNF43, MIGA1, FMO4, E2F4, CNTRL, CLDN12, AP2B1, XAB2, SNX3, SH2B1, RARS1, RALGAPB, PSMB5, NDUFA5, HTR1A, DNAJA3, ARL6,
ACBD4, ZNF586, ZNF554, USF1, TMEM218, TMCO1, TIA1, THG1L, PHB1, ZNF331, SRRM1, SLC36A4, SELENOF, RAB5IF, PREPL, PDAP1, NVL, NDUFS4, ING3, HS2ST1, FLYWCH2, FKTN, DDX60, CLTC, CAMKMT,
BUD31, SPG11, RPL21, REXO1, PDCD7, NUDCD3, MTREX, LRRC34, LIN37, H4C16, GABPB2, DHX29, SUPT5H, RASGRP3, NDUFA9, KDM4D, H4C8, EXOC5, CWC15, CUEDC2, AP5M1, AKAP3, ZSCAN22, SRSF11, RPL7,
RDH10, PWP1, LRRC40, FBXO4, DFFA, CCDC28A, ANP32E, ZNF302, UBE2D3, TTC32, RPS3A, RPL7A, MED22, CTU1, CAMK2D, ZSCAN12, SP1, OAS1, HNRNPH3, HEATR5A, CEP350, TRMT10C, SDHC, NPM1, MCM10

Factor: WRNIP1 (WRN helicase interacting protein 1)
